# mitochondrial DNA repair

Organism: Mus musculus
Source: Gene Ontology annotations
Aspect: biological process
Evidence codes: IDA direct assay; IEA electronic annotation; IMP mutant phenotype; ISO sequence orthology; ISS sequence or structural similarity

The process of restoring mitochondrial DNA after damage.

Genes annotated directly (8):
- Chchd4 (coiled-coil-helix-coiled-coil-helix domain containing 4): acts upstream of or within, IDA PMID:24101517
- Dna2 (DNA replication helicase/nuclease 2): involved in, IEA; ISO
- Lig3 (ligase III, DNA, ATP-dependent): acts upstream of or within, IMP PMID:21390131; IMP PMID:21390132 | involved in, IEA; ISO
- Mgme1 (mitochondrial genome maintenance exonuclease 1): involved in, ISS; IEA
- Neurl4 (neuralized E3 ubiquitin protein ligase 4): acts upstream of or within, IMP PMID:35157000; ISO PMID:35157000 | involved in, IEA
- Parp1 (poly (ADP-ribose) polymerase family, member 1): acts upstream of or within, ISO PMID:25378300
- Primpol (primase and polymerase (DNA-directed)): involved in, IDA PMID:29073063
- Trp53 (transformation related protein 53): acts upstream of or within, IMP PMID:24101517

Identifier: GO:0043504
Parent terms: is a DNA repair; is a mitochondrial DNA metabolic process
